Organism: Mus musculus
Source: DIANA-TarBase v9

Targets supported by HITS-CLIP (107):
Lrrc8c, H2-K1, Rmdn1, Obscn, Plxna1, Myadml2, Mdn1, Svil, Clasp1, Zfp512b, Fam107b, Tpra1, Gm28035, Ttn, Usp38, Zfr, Slc25a25, Prpf8, Selenon, Vps25, Cox10, Epc1, Atp6v1c1, Dmpk, Ssh2,
Trim55, E130308A19Rik, Tab2, Zfp800, Hnrnpul2, Rad23b, Coq6, Pdgfa, Cibar1, Ppil1, Sptbn1, Yeats4, Ddx23, Rnf19a, Usp14, Bpnt2, Gab1, Nat10, Actr10, Mau2, Ccdc47, Kpna3, Tcf7l2, Itga5, Kbtbd3,
Wnk1, Kmt5b, Stoml2, Vegfb, Ddx3x, Adam19, Ryr2, Zeb1, Ywhag, Trim35, Zxdb, Zfp292, Phyhd1, Ncbp1, Elp1, Wdr6, Arpc2, Nipbl, Crem, Asns, Limch1, Marchf6, Manea, Mios, Map3k7,
Inafm2, Erich1, Rgs6, Vwa5a, Pakap, Gbf1, Chd7, Arhgap12, Spen, Rbm20, Rnpep, Magt1, Wac, Agtrap, Setd7, Ptpn3, Ramp2, Tom1l2, Me3, Ndufaf4, Tln1, Shroom3, Cops7a, Iffo1, Ranbp2,
Bltp2, Ilk, Mybpc3, Dcph1, Ogdh, Zfp213, Pon2

Targets supported by HITS-CLIP, qCLASH (1):
Col3a1

Targets supported by qCLASH (5):
- mt-Co3 (cytochrome c oxidase III, mitochondrial)
- mt-Nd1 (NADH dehydrogenase 1, mitochondrial)
- mt-Co1 (cytochrome c oxidase I, mitochondrial)
- Nemf (nuclear export mediator factor)
- Tmem38b (transmembrane protein 38B)

microRNA: mmu-miR-199a-3p
